microRNA set: U1 snRNP binding (GO:1990446)
Species: Mus musculus
Database: miEAA, GO Annotations indirect mature

microRNAs (6):
- mmu-miR-324-3p
- mmu-miR-541-5p
- mmu-miR-136-5p
- mmu-miR-883b-3p
- mmu-miR-683
- mmu-miR-883a-3p
